positive regulation of PERK-mediated unfolded protein response
Bos taurus, Gene Ontology annotations

Any process that activates or increases the frequency, rate or extent of the PERK-mediated unfolded protein response.

Identifier: GO:1903899
Synonyms: positive regulation of endoplasmic reticulum unfolded protein response; PERK signaling; positive regulation of PERK branch of UPR; positive regulation of PKR-like ER kinase signal transduction; positive regulation of UPR signaling by PERK stress sensor; up regulation of endoplasmic reticulum unfolded protein response; PERK signaling; up regulation of PERK branch of UPR
Parent terms: is a positive regulation of endoplasmic reticulum unfolded protein response; is a regulation of PERK-mediated unfolded protein response
Regulates: positively regulates PERK-mediated unfolded protein response
Aspect: biological process
Evidence codes: IEA electronic annotation

Genes annotated directly (1):
- AGR2 (anterior gradient 2, protein disulphide isomerase family member): involved in, IEA
